SMAD7
Homo sapiens, miEAA, miRTarBase mature

microRNAs (50):
hsa-miR-100-5p, hsa-miR-103a-3p, hsa-miR-106b-5p, hsa-miR-1244, hsa-miR-15a-5p, hsa-miR-15b-5p, hsa-miR-16-5p, hsa-miR-185-5p, hsa-miR-195-5p, hsa-miR-20a-5p, hsa-miR-21-5p, hsa-miR-216a-5p, hsa-miR-217-5p, hsa-miR-25-3p, hsa-miR-26b-5p, hsa-miR-32-5p, hsa-miR-33a-3p, hsa-miR-3616-5p, hsa-miR-3664-3p, hsa-miR-374b-3p, hsa-miR-376a-3p, hsa-miR-3973, hsa-miR-424-5p, hsa-miR-4433a-3p, hsa-miR-4524a-5p,
hsa-miR-4524b-5p, hsa-miR-4768-3p, hsa-miR-4775, hsa-miR-4795-5p, hsa-miR-497-5p, hsa-miR-503-5p, hsa-miR-510-5p, hsa-miR-519d-3p, hsa-miR-520g-3p, hsa-miR-544a, hsa-miR-545-3p, hsa-miR-573, hsa-miR-590-5p, hsa-miR-595, hsa-miR-644a, hsa-miR-646, hsa-miR-663b, hsa-miR-6735-3p, hsa-miR-6838-5p, hsa-miR-7108-5p, hsa-miR-766-5p, hsa-miR-92a-3p, hsa-miR-92b-3p, hsa-miR-93-5p, hsa-miR-98-5p
